Organism: Homo sapiens
Source: Enrichr library Rummagene signatures
Set type: gene sets mined from supplementary tables of open-access papers
Resource: https://rummagene.com/

Labelled up (174):
CMKLR2, ATOH8, MME, GALNT12, PREX1, MAGEA4, HMOX1, NNMT, RGL1, PLAAT3, CHST2, PTX3, NTN4, FGFR1, FLOT1, DNER, TFPI, FPR1, JADE1, FAM20C, BDNF, IL4I1, RCAN1, TPM2, SMOX,
SMAD6, CCN5, SLITRK4, TNFAIP6, MSRB3, MAGEA10, SDC3, GALK1, MAGEA8, UAP1L1, PTGES, PPP1R3C, FSTL1, GDF15, SAMD11, FGF2, PTGFR, PLAC8, IGFBP4, MAGEA9B, CDH2, MAGEA11, PDLIM3, H2BC26, CCBE1,
MAGEA9, BEX2, BEX1, CABLES1, NPTX1, GEM, TGM2, HPCA, RNFT2, ZFYVE28, NR2F1, CITED2, SLIT2, LOXL2, BMERB1, RECK, COL1A1, MAB21L1, TGFB2, ATP8B3, ITPKA, NGEF, TMEM47, MFSD1, FBXL7,
CDKN1C, JDP2, HEY1, ABCA6, CCN1, PRKCA, PIGK, PRKCE, STC2, SAA4, MLPH, LTBP1, WNT5A, FOXF2, LAMA4, CNRIP1, COL13A1, LCP1, HPCAL1, EMP3, PAPPA, CCN2, GREM1, ZCCHC24, CUL4B,
SYNM, OSCAR, PLPP3, RHOBTB3, CDH11, IL6, MYLK, GAS1, PDE4B, DDIT4L, FAM167A, MAGEH1, FBXO32, PLSCR4, PTGER2, GFPT2, RARRES1, RRAGD, SFRP1, DCN, ALOX5AP, KLK1, ENO2, MAGEA6, AK5,
CNIH3, FZD7, SLC43A1, PTN, PODXL, AXL, PLEKHG4, SNAPC1, COX7B2, ABLIM3, CSGALNACT1, CST7, MAGEA3, EVI2A, PDZK1IP1, CENPV, CPNE7, ADM, SLCO4A1, CTH, MAFB, PEPD, NEXN, ATP2B1, UCHL1,
ANPEP, SLC16A6, GLIS1, SLC16A14, PXK, MCAM, EVI2B, CPA4, CDH4, GNG11, FKBP7, LXN, EPS8, DYSF, EPHA4, KLF9, RGS5, SPOCD1, FZD1, DMBT1, MPP1, CHN1, CYB561A3, ID3

Set: PMC3012672-1471-2164-11-669-S5.XLS-Gene list-List Of 172 Up-Regulated And 307 Down-Regulated Genes During EMT From EP156T To EPT1 Cells
Study: PMC3012672
